Organism: Drosophila melanogaster
Source: Alliance of Genome Resources disease annotations
Evidence codes: IEA electronic annotation

Associated genes (7):
- Drip (drip): implicated via orthology, IEA based on Aqp2 (Mmu)
- Eglp2 (Entomoglyceroporin 2): implicated via orthology, IEA based on Aqp2 (Mmu)
- Sec10 (Secretory 10): implicated via orthology, IEA based on Exoc5 (Mmu)
- Eglp4 (Entomoglyceroporin 4): implicated via orthology, IEA based on Aqp2 (Mmu)
- Eglp1 (Entomoglyceroporin 1): implicated via orthology, IEA based on Aqp2 (Mmu)
- mal (maroon-like): implicated via orthology, IEA based on Mocos (Mmu)
- Eglp3 (Entomoglyceroporin 3): implicated via orthology, IEA based on Aqp2 (Mmu)

Disease: obstructive nephropathy
A kidney disease characterized by kidney damage and dysfunction resulting from urinary tract obstruction.
Identifier: DOID:0070314
Synonyms: CON; congenital obstructive nephropathy
Parent terms: is a kidney disease
